# pontocerebellar hypoplasia type 2D

Organism: Caenorhabditis elegans
Source: Alliance of Genome Resources disease annotations
Evidence codes: IEA electronic annotation

A pontocerebellar hypoplasia that is characterized by progressive microcephaly, profound intellectual disability, spasticity and seizure, has material basis in autosomal recessive inheritance of mutation in the SEPSECS gene.

Associated genes (1):
- secs-1 (O-phosphoseryl-tRNA(Sec) selenium transferase): implicated via orthology, IEA based on SEPSECS (Hsa)

Identifier: DOID:0060270
Synonyms: CEREBELLOCEREBRAL ATROPHY, PROGRESSIVE; PCCA; PCH2D
Parent terms: is a autosomal recessive disease; is a pontocerebellar hypoplasia type 2
